Gene set: catecholamines
Species: Homo sapiens
Database: Harmonizome dataset GeneRIF Biological Term Annotations
Set type: biological term
Association: gene-biological term associations from literature-supported statements describing functions of genes
Measurement: association by literature curation

Genes (20):
- ITGA2B (integrin subunit alpha 2b)
- TNF (tumor necrosis factor)
- ADRB2 (adrenoceptor beta 2)
- GHRL (ghrelin and obestatin prepropeptide)
- CHGB (chromogranin B)
- VIP (vasoactive intestinal peptide)
- COMT (catechol-O-methyltransferase)
- ACHE (acetylcholinesterase (Yt blood group))
- SLC6A2 (solute carrier family 6 member 2)
- LEP (leptin)
- FGF21 (fibroblast growth factor 21)
- ITGB3 (integrin subunit beta 3)
- ADRB1 (adrenoceptor beta 1)
- IL10 (interleukin 10)
- POMC (proopiomelanocortin)
- RNLS (renalase, FAD dependent amine oxidase)
- IL6 (interleukin 6)
- USF1 (upstream transcription factor 1)
- ADCYAP1 (adenylate cyclase activating polypeptide 1)
- NPPA (natriuretic peptide A)
